Organism: Rattus norvegicus
Source: Gene Ontology annotations
Aspect: biological process
Evidence codes: IEP expression pattern

Genes annotated directly (2):
- Eln (elastin): involved in, IEP PMID:2859894
- Lep (leptin): involved in, IEP PMID:20400526

GO term: cellular response to L-ascorbic acid
Any process that results in a change in state or activity of a cell (in terms of movement, secretion, enzyme production, gene expression, etc.) as a result of an L-ascorbic acid (vitamin C) stimulus.
Identifier: GO:0071298
Synonyms: cellular response to L-ascorbate; cellular response to vitamin C
Parent terms: is a response to L-ascorbic acid; is a cellular response to vitamin; is a cellular response to monosaccharide stimulus
